Organism: Candidozyma auris
Source: Gene Ontology annotations
Aspect: molecular function
Evidence codes: IEA electronic annotation

Genes annotated directly (1):
- B9J08_003519: enables, IEA

GO term: glutathione specific gamma-glutamylcyclotransferase activity
Catalysis of the reaction: glutathione = 5-oxoproline + L-cysteinylglycine.
Identifier: GO:0061928
Parent terms: is a amidine-lyase activity
